Organism: Danio rerio
Source: Alliance of Genome Resources disease annotations
Evidence codes: IEA electronic annotation

Associated genes (3):
- actc1a (actin alpha cardiac muscle 1a): implicated via orthology, IEA based on ACTC1 (Hsa)
- actc2 (actin, alpha, cardiac muscle 2): implicated via orthology, IEA based on ACTC1 (Hsa)
- actc1b (actin alpha cardiac muscle 1b): implicated via orthology, IEA based on ACTC1 (Hsa)

Disease: atrial heart septal defect 5
An atrial heart septal defect type 5 that has material basis in heterozygous mutation in the ACTC1 gene on chromosome 15q14.
Identifier: DOID:0110110
Synonyms: ASD5; atrial septal defect 5
Parent terms: is a autosomal dominant disease; is a atrial heart septal defect
